Organism: Rattus norvegicus
Source: Gene Ontology annotations
Aspect: biological process
Evidence codes: IBA biological aspect of ancestor; IEA electronic annotation; ISO sequence orthology; ISS sequence or structural similarity

Genes annotated directly (4):
- Elmod3 (ELMO domain containing 3): acts upstream of or within, ISO
- Pjvk (pejvakin): acts upstream of or within, ISO
- Tprn (taperin): involved in, ISS; IBA; IEA; ISO
- Clrn2 (clarin 2): acts upstream of or within, ISO | involved in, ISO

GO term: stereocilium maintenance
The organization process that preserves a stereocilium in a stable functional or structural state.
Identifier: GO:0120045
Parent terms: is a cellular component maintenance; is a inner ear receptor cell stereocilium organization
